ectodermal cell fate commitment
Rattus norvegicus, Gene Ontology annotations

The cell differentiation process that results in commitment of a cell to become part of the ectoderm.

Identifier: GO:0001712
Synonyms: ectoderm cell fate commitment
Parent terms: is a cell fate commitment involved in formation of primary germ layer; part of ectoderm formation; part of ectodermal cell differentiation
Aspect: biological process
Evidence codes: ISO sequence orthology

Genes annotated directly (3):
- Ets2 (ETS proto-oncogene 2, transcription factor): acts upstream of or within, ISO
- Elf5 (E74 like ETS transcription factor 5): acts upstream of or within, ISO
- Pou5f1 (POU class 5 homeobox 1): acts upstream of or within, ISO
